Organism: Homo sapiens
Source: Probes & Drugs

Targets (4):
- ALDH1A1 (aldehyde dehydrogenase 1 family member A1): biochemical pActivity 4.4
- KDM4E (lysine demethylase 4E): biochemical pActivity 4.4
- LMNA (lamin A/C): biochemical pActivity 5.0
- RORC (RAR related orphan receptor C): biochemical pActivity 5.42

Compound: ML005 Analog
